GO term: nuclear cap binding complex
Species: Xenopus tropicalis
Database: Gene Ontology annotations
Description: A conserved heterodimeric protein complex that binds to the 5' terminal cap structure m7G(5')ppp(5')N of nascent eukaryotic RNA polymerase II transcripts such as pre-mRNA and U snRNA. The consists of proteins known as CBP20 and CBP80, binds to cap structures in the nucleus, and is involved in pre-mRNA splicing, 3'-end formation, and RNA nuclear export.
Identifier: GO:0005846
Synonyms: nuclear CBC
Parent terms: is a RNA cap binding complex
Aspect: cellular component
Evidence codes: IBA biological aspect of ancestor; IEA electronic annotation; ISS sequence or structural similarity

Genes annotated directly (2):
- ncbp2 (nuclear cap binding protein subunit 2): part of, IEA; IBA
- ncbp1 (nuclear cap binding protein subunit 1): part of, IEA; ISS; IBA
